# Hereditary Leiomyomatosis and Renal Cell Cancer

Organism: Homo sapiens
Source: Rat Genome Database disease ontology annotations
Evidence codes: EXP inferred from experiment; IAGP association of genotype and phenotype

Genes annotated directly (2):
- PTCH1 (patched 1): IAGP from ClinVar PMID:25741868
- FH (fumarate hydratase): EXP from CTD PMID:16403393; IAGP from ClinVar; IAGP from OMIM; 29 more

Identifier: DOID:9005510
Synonyms: Cutaneous leiomyomata with uterine leiomyomata; HLRCC; Leiomyoma, hereditary multiple, of skin; LRCC; MCL; MCUL1
Parent terms: is a leiomyomatosis; is a Uterine Neoplasms; is a Skin Neoplasms; is a Hereditary Neoplastic Syndromes
